GO term: abducens nucleus development
Species: Bos taurus
Database: Gene Ontology annotations
Description: The process whose specific outcome is the progression of the abducens nucleus over time, from its formation to the mature structure.
Identifier: GO:0021742
Parent terms: is a neural nucleus development; part of pons development
Aspect: biological process
Evidence codes: IEA electronic annotation

Genes annotated directly (1):
- ATF2 (activating transcription factor 2): involved in, IEA
